NXPE4 (Homo sapiens): relations recorded in curated interaction databases

NXPE4 interacts with PRKACA (IntAct/BioGRID) [PMID 23455922]; SRPK2 (BioGRID) [PMID 26167880]; TRIM31 (BioGRID) [PMID 34650049].